Organism: Xenopus laevis
Source: Gene Ontology annotations
Aspect: biological process
Evidence codes: IGI genetic interaction

Genes annotated directly (2):
- lhx1.L (LIM homeobox 1 L homeolog): acts upstream of or within, IGI with pax8.L PMID:15355349
- pax8.L (paired box 8 L homeolog): acts upstream of or within, IGI with lhx1.L PMID:15355349

GO term: regulation of pronephros size
Any process that modulates the size of a pronephric kidney.
Identifier: GO:0035565
Synonyms: regulation of pronephric kidney size
Parent terms: is a regulation of kidney size; part of pronephros morphogenesis
